Organism: Danio rerio
Source: Gene Ontology annotations
Aspect: molecular function
Evidence codes: IEA electronic annotation

Genes annotated directly (1):
- rpusd4: enables, IEA

GO term: rRNA pseudouridine synthase activity
Catalysis of the reaction: a uridine in rRNA = a pseudouridine in rRNA. Conversion of uridine in an rRNA molecule to pseudouridine by rotation of the C1'-N-1 glycosidic bond of uridine in RNA to a C1'-C5.
Identifier: GO:0120159
Parent terms: is a pseudouridine synthase activity; is a catalytic activity, acting on RNA
